Organism: Homo sapiens
Source: Harmonizome dataset GeneRIF Biological Term Annotations
Set type: biological term
Association: gene-biological term associations from literature-supported statements describing functions of genes
Measurement: association by literature curation

Genes (47):
ABCB1 ABCC1 AGER ANO1 AQP1 BIRC5 CCL20 CCR6 CDX2 CHGA CLDN3 DMD DSCAM GATA6 GFAP GFRA1 HAND2 HNF4A HRH4 HTR3C HTR3D HTR3E ICAM1 IFNG KCNJ13
KIT MADCAM1 MDK MPZL2 NTF3 PDGFRA PDGFRB RGMA SLC15A2 SLC1A2 SLC1A3 SMARCB1 SNCA TARDBP TLR4 TP53 TPT1 TRPV4 TTR TWIST1 UTRN VIP

Gene list: plexus
